Organism: Rattus norvegicus
Source: Rat Genome Database disease ontology annotations
Evidence codes: ISO sequence orthology; ISS sequence or structural similarity

Genes annotated directly (1):
- Kiss1 (KiSS-1 metastasis-suppressor): ISO from OMIM; ISO from ClinVar PMID:24033266; ISS from MouseDO

Disease: hypogonadotropic hypogonadism 13 with or without anosmia
A hypogonadotropic hypogonadism that has material basis in homozygous mutation in the KISS1 gene on chromosome 1q32.
Identifier: DOID:0090073
Synonyms: HH13; KISS1-RELATED CONDITION
Parent terms: is a autosomal recessive disease; is a hypogonadotropic hypogonadism; is a Olfaction Disorders
